# Leukoencephalopathies

Organism: Homo sapiens
Source: Enrichr library DisGeNET
Set type: genes associated with a disease
Resource: https://www.disgenet.org

Genes (85):
AARS2, ABCB6, ABCD1, ALDH3A2, APOE, ARHGEF2, AUH, CLCN1, CLCN2, CLN6, COA8, COL4A1, COL4A2, CSF1R, CSF2, CST3, CTC1, CUL4B, DARS1, DARS2, DPYD, EARS2, EIF2B1, EIF2B2, EIF2B3,
EIF2B4, EIF2B5, EIF2S1, EIF2S2, EIF2S3, FMR1, GFAP, GJC2, HEPACAM, HIKESHI, HTRA1, ISCA2, KARS1, KIF5A, L2HGDH, LAMA2, LAMB1, LAMC2, LGALS14, LYRM7, MLC1, MPV17, MRPS22, MTHFR, MTR,
NAXE, NDUFS1, NEFL, NFU1, NOTCH3, PLP1, POLG, POLR3A, POLR3B, PRPS1, PSEN1, RNASET2, RPIA, RRM2B, SAMHD1, SARDH, SCP2, SDHA, SDHAF1, SDHB, SDHD, SDS, SLC16A2, SLC2A4RG, SNORD118,
SPP1, TCN2, TMEM70, TREM2, TREX1, TUBB4A, TYMP, TYROBP, VPS11, YME1L1
